Relations of Homo sapiens ITGAM in curated interaction databases, through Pathway Commons

ITGAM interacts with ABHD16A (IntAct/BioGRID) [PMID 32296183]; AGPAT1 (BioGRID) [PMID 33961781]; APOE (BioGRID) [PMID 23134465]; APP (BioGRID) [PMID 23134465]; AQP6 (IntAct/BioGRID) [PMID 32296183]; ARL13B (IntAct/BioGRID) [PMID 32296183]; AUP1 (BioGRID/HPRD) [PMID 12042322]; BCAP31 (BioGRID) [PMID 15294914]; C3 (BioGRID/HPRD) [PMID 4062888, 23134465]; CD177 (IntAct) [PMID 21193407]; CD209 (HPRD) [PMID 16246332]; CD63 (HPRD) [PMID 8871662]; CD79A (IntAct/BioGRID) [PMID 32296183]; CERS4 (IntAct/BioGRID) [PMID 32296183]; CFH (HPRD) [PMID 9558116]; CLEC4M (IntAct/HPRD) [PMID 16246332]; CLRN1 (IntAct/BioGRID) [PMID 32296183]; CREB3L1 (IntAct/BioGRID) [PMID 32296183]; DKK4 (IntAct/BioGRID) [PMID 32296183]; ELANE (HPRD) [PMID 15718918]; ELOVL4 (IntAct/BioGRID) [PMID 32296183]; ERGIC3 (IntAct/BioGRID) [PMID 32296183]; FGG (HPRD) [PMID 11073102]; GJA8 (IntAct/BioGRID) [PMID 32296183]; GJB1 (IntAct/BioGRID) [PMID 32296183].
ITGAM interacts with GNG8 (BioGRID) [PMID 33961781]; GORAB (IntAct/BioGRID) [PMID 32296183]; GP1BA (HPRD) [PMID 10899906]; GPR42 (IntAct/BioGRID) [PMID 32296183]; HP (HPRD) [PMID 11967116]; HSD17B13 (IntAct/BioGRID) [PMID 32296183]; HSPA1A (BioGRID) [PMID 32687490]; HSPA1B (BioGRID) [PMID 32687490]; HSPA7 (BioGRID) [PMID 32687490]; ICAM1 (BioGRID/HPRD) [PMID 11073102, 12208882]; ICAM2 (HPRD) [PMID 10352278]; ICAM4 (HPRD) [PMID 10846180]; IRAK1 (BioGRID/HPRD) [PMID 11701612]; ITGB2 (IntAct/HPRD) [PMID 2454931, 8871662, 18083624]; JAM3 (BioGRID/HPRD) [PMID 12208882]; KASH5 (IntAct/BioGRID) [PMID 32296183]; KCNJ6 (IntAct/BioGRID) [PMID 32296183]; KIR2DL3 (IntAct/BioGRID) [PMID 32296183]; KLK10 (BioGRID) [PMID 33961781]; LMNA (BioGRID) [PMID 24623722]; MGST3 (IntAct/BioGRID) [PMID 32296183]; MMGT1 (IntAct/BioGRID) [PMID 32296183]; MRM1 (IntAct/BioGRID) [PMID 32296183]; MUC1 (IntAct/BioGRID) [PMID 32296183]; NHLRC2 (BioGRID) [PMID 30397336].
ITGAM interacts with PGRMC2 (IntAct/BioGRID) [PMID 32296183]; PIGP (IntAct/BioGRID) [PMID 32296183]; PLAUR (BioGRID/HPRD) [PMID 10744708]; PRKN (BioGRID) [PMID 35256949]; PRTN3 (BioGRID) [PMID 12960243]; PTN (IntAct) [PMID 28939773]; RAD21 (BioGRID) [PMID 22145905]; REEP2 (IntAct/BioGRID) [PMID 32296183]; REEP4 (IntAct/BioGRID) [PMID 32296183]; RHBDD1 (BioGRID) [PMID 33961781]; RIGI (BioGRID) [PMID 32513696]; RUSF1 (IntAct/BioGRID) [PMID 32296183]; SCN3B (IntAct/BioGRID) [PMID 32296183]; SHARPIN (BioGRID) [PMID 24210817]; SLC10A6 (IntAct/BioGRID) [PMID 32296183]; SLC35C2 (IntAct/BioGRID) [PMID 32296183]; SYT2 (IntAct/BioGRID) [PMID 32296183]; TEX101 (IntAct/BioGRID) [PMID 30097533]; THY1 (HPRD) [PMID 15004192]; TMEM14B (IntAct/BioGRID) [PMID 32296183]; TMEM229B (IntAct/BioGRID) [PMID 32296183]; TMEM31 (BioGRID) [PMID 32296183]; TMEM52B (IntAct/BioGRID) [PMID 32296183]; TMX2 (IntAct/BioGRID) [PMID 32296183].
ITGAM is in a complex with CD63 (CORUM) [PMID 8871662]; ITGB2 (IntAct/CORUM) [PMID 8871662, 12297042, 14681455, 19693543].